Organism: Drosophila melanogaster
Source: FlyBase phenotype annotations (phenotypic class, or the anatomical structure affected)

Genes whose perturbation gives this phenotype (1):
- insc (inscuteable): insc<P8> PMID:7615665; insc<3> PMID:7615665

Phenotype: muscle cell of mesothoracic lateral longitudinal muscle 1
Any muscle cell (FBbt:00005074) that is part of some mesothoracic lateral longitudinal muscle 1 (FBbt:00058378).
Identifier: FBbt:00000547
Synonyms: mesothoracic pleural longitudinal muscle cell; T2 LL1 cell; T2 pl1 cell
Parent terms: is a muscle cell of lateral longitudinal muscle 1; is a mesothoracic longitudinal muscle cell; part of mesothoracic lateral longitudinal muscle 1
